# SKOR2 (SKI family transcriptional corepressor 2)

Organism: Homo sapiens
Source: ChEA3 tissue library, heart
Content: genes co-expressed with the factor in samples of this tissue

Co-expressed genes (300):
HS3ST4, SP8, NOVA2, POU3F2, STUM, ZFHX3, ONECUT2, HOXC12, ZIC5, DCD, POU3F3, PNLIP, BMP10, CELA3A, GSG1L, CSH2, TYRO3P, RP11-17E4.1, AMY2A, CSH1, AC124312.1, CIMAP1A, TSPAN7, RP11-49K24.9, TMPPE,
RP11-748H22.1, PNLIPRP2, DDX43P1, GULOP, HMGCS2, FEZF2, CPA1, TSPYL1, SOX1, PGAM1P11, RP11-574F21.3, CLPS, BRD7P4, RP11-115P21.1, CELA2A, ZNF75BP, NPAS3, PSMA6P1, HIPK1, CCL24, CEBPA, SAMD13, TSPYL5, ZNF652P1, PLIN4,
SLC25A6P3, IGHV3-33, CTRB2, KLF4P1, TCP11L2, IGHV1-69-2, PLIN2, FOXB2, NOP9, SLC20A2, PPIHP1, RPL7L1P2, CH17-224D4.1, BANF1P1, RP11-674I16.1, CH17-60O17.5, AC007919.19, PCDHGA2, CIPC, CD163L1, HNRNPLP2, MARS2, FAM120C, NDUFA3P2, KLF15,
STAB1, CTD-2140B24.4, RP11-160A9.3, ATP5MKP1, RGS9BP, RP11-624D20.1, PTTG1P1, IRF8, ANKRD30BL, IGHV1-2, MYL6BP1, H1-2, ZZEF1, ATP9A, PSMD8P1, RPL7L1P3, HRNR, CCR7, RP11-89K10.2, PNPO, CPT1B, RP11-8L18.3, GJA6P, EIF4A1P8, USP9YP28,
SDC4, MEX3D, RP11-177C12.4, GNL3L, RP11-629O1.3, C22orf15, AC104651.2, CDY4P, CLPB, AC003989.4, STAT3, KLK3, RP1-229K20.5, UBA52P8, COX10, RP11-809N8.6, KLF11, NT5C1A, WDR37, RP11-430C7.2, ZNF460, MARK2P8, MS4A5, PLIN1, VPS18,
C1QC, RP11-11C20.1, ACSL1, AC005943.2, STYXL2, GP2, SBF1P1, CYP1A1, HMGN1P36, CTC-479C5.11, INSR, RP11-63K6.1, OR7A19P, CENPB, TRIM35, KPNA6, HACL2, TRAV19, ITGAM, SIGLEC1, KBTBD4, ACSS2, PCDHGA3, TXNIP, BTBD9,
LMTK2, CD5, LPCAT3, POLRMT, HADHA, XXBAC-BPG246D15.9, STBD1, FAM197Y7, DYNC1H1, AQP3, PFKFB2, ACSS1, MTOR, ALKBH5, PPP1R26P1, PLCG2, RP11-462B18.1, ABHD2, BCL2L13, KLHL36, LONRF2, GH2, RP4-809F4.1, CD4, RP5-1041C10.3,
AC011330.5, RNF103-CHMP3, PES1P2, CES2, LARGE1, CRY2, UBE3B, FARS2, CSHL1, NUDT4B, NUDT4P2, TINAG, AC007679.4, PGAM1P6, SLC2A4, MYO18B, IGHV3-11, RP11-126O22.9, URGCP, SLC39A14, CSF1R, RP11-241F15.10, RP11-250H24.6, PTGFRN, RP11-126O22.8,
ZNF805, GUCD1, OLFML2A, RP11-220I1.4, CELA3B, MOCS1, RP5-1022E24.6, ETV3, ACOT2, MUL1, ZFYVE26, RP1-168P16.3, PRPF8, SNX19, SORT1, PHACTR1, FCSK, ZNF324, LIPE, RP11-175B9.2, RPS3P7, FEM1A, DNAH1, MYPN, AC104651.3,
TRARG1, RP11-775J23.2, RP11-45M22.4, PAQR9, ACKR1, NEIL2, LLNLF-18A12.1, RP11-134E15.1, PPIP5K1, RDH13, LYSMD1, GTF3C1, MFN2, KARS1P1, FBXO21, FASTKD4, TRAK1, IGHV1-18, PPARGC1B, MIEF2, ADRB1, MMRN2, AMMECR1LP1, RELL1, CCND2,
AL133244.1, GAS7, IGLV3-9, MRC1, MRPL15P1, IGLV3-21, GCN1, IPO13, MKRN5P, RP11-41L14.1, AGPAT2, POR, RETSAT, CLCN4, TRAP1, HERC2, AL513412.1, RPL3P6, ETFB, RASGEF1C, MAP3K3, ARFGEF2, BORCS5, TRAPPC10, NRSN1,
PRF1, FAM110D, INTS5, RP11-12J10.3, MTHFR, SAMD11P1, DNAJC16, RP11-849F2.7, MGAT5, AMIGO1, SEZ6, EEFSEC, ANKRD9, GS1-165B14.2, C11orf42, DIPK1C, UBE3C, PSEN2, USP31, PLEKHO2, PARVB, GPM6A, LRRC47, SLC22A5, AMFR
